Pathway: 5-Oxoprolinase Deficiency
Species: Homo sapiens
Database: PathWhiz, Enrichment Map gene sets
Identifier: PW000476

Genes (11):
ANPEP, CASP7, GCLC, GCLM, GGCT, GGT6, GPX1, GSR, GSS, GSTO2, OPLAH
